Increased Cellular Sensitivity To Gamma-Irradiation MP:0002007
Mus musculus, Enrichr library MGI Mammalian Phenotype Level 4 2024

Set type: genes associated with a phenotype
Resource: http://www.informatics.jax.org/

Genes (46):
Akt1, Ang, Apex1, Atm, Rad54l, Bad, Brca1, Ccng1, Cdc25a, Cdkn1a, Cops6, Cradd, Crebbp, Ddx39b, Eef1a2, Elavl1, Ercc3, Fen1, Hmgn1, Lig4, Mcm8, Mcm9, Mcph1, Mxd3, Nbn,
Ninj1, Parp14, Parp2, Pnp, Prkdc, Ptgs1, Rad50, Rad54b, Rad9b, Rnf8, Sirt1, Sod2, Stat6, Swap70, Tigar, Trp73, Wee1, Xrcc2, Rad51, Xrcc4, Xrcc6
